hsa-miR-1180
Homo sapiens, Harmonizome dataset TargetScan Predicted Conserved microRNA Targets

microRNA 1180. microRNAs (miRNAs) are short (20-24 nt) non-coding RNAs that are involved in post-transcriptional regulation of gene expression in multicellular organisms by affecting both the stability and translation of mRNAs. miRNAs are transcribed by RNA polymerase II as part of capped and polyadenylated primary transcripts (pri-miRNAs) that can be either protein-coding or non-coding. The primary transcript is cleaved by the Drosha ribonuclease III enzyme to produce an approximately 70-nt stem-loop precursor miRNA (pre-miRNA), which is further cleaved by the cytoplasmic Dicer ribonuclease to generate the mature miRNA and antisense miRNA star (miRNA*) products. The mature miRNA is incorporated into a RNA-induced silencing complex (RISC), which recognizes target mRNAs through imperfect base pairing with the miRNA and most commonly results in translational inhibition or destabilization of the target mRNA. The RefSeq represents the predicted microRNA stem-loop. [provided by RefSeq, Sep 2009] (NCBI Entrez Gene Database, 100302256)

Link: http://www.targetscan.org/cgi-bin/targetscan/vert_70/targetscan.cgi?mirg=hsa-miR-1180
Set type: microRNA
Association: target gene-microRNA associations predicted using conserved miRNA seed sequences
Measurement: association by computational motif search

Genes (13):
- KANSL1 (KAT8 regulatory NSL complex subunit 1)
- MYO10 (myosin X)
- VEGFB (vascular endothelial growth factor B)
- IGDCC3 (immunoglobulin superfamily DCC subclass member 3)
- NRXN2 (neurexin 2)
- FOXP4 (forkhead box P4)
- BAD (BCL2 associated agonist of cell death)
- ID3 (inhibitor of DNA binding 3)
- SCN5A (sodium voltage-gated channel alpha subunit 5)
- ISOC2 (isochorismatase domain containing 2)
- INPPL1 (inositol polyphosphate phosphatase like 1)
- ZNF653 (zinc finger protein 653)
- SP1 (Sp1 transcription factor)
